# PMC2258184-gb-2007-8-11-r240-S4.xls-down Regulated ES To BC-Symbol

Organism: Homo sapiens
Source: Enrichr library Rummagene signatures
Set type: gene sets mined from supplementary tables of open-access papers
Resource: https://rummagene.com/

Labelled down (182):
ABHD12B, ADD2, ALDH3A2, AP1S2, ASH1L, AXIN2, AZIN1, B3GNT7, BEND3, CABLES1, CACNA2D3, CALB1, CAPG, CAV1, CBS, CCL26, CD200, CDCA5, CDH3, CECR2, CHAF1A, CHEK1, CHEK2, CKMT1A, CKMT1B,
COL9A3, CRMP1, CXCL5, CXCL6, CYP2S1, DCLK1, DESI2, DIAPH2, DMKN, DNMT3B, DPCD, DPPA4, EDNRB, EIF4E3, EMB, EPHA1, ERBB2, ESRP1, ETV1, ETV4, F11R, FGF13, FGF2, FGF4, FOSL1,
FOXG1, FOXH1, FZD5, FZD7, GABRB3, GAL, GAP43, GCNT2, GDF3, GLDC, GPATCH4, GPC4, GPM6B, GPRC5B, GRB14, GRPEL2, GRTP1, HAUS6, HMGB3, HMGCR, HMGCS1, IL17RD, INA, JARID2, KIF26A,
KIF5C, KIFC2, KLHL23, L1TD1, LARP7, LCK, LEFTY1, LEFTY2, LGALS1, LRIG1, M6PR, MAD2L2, MAGI2, MAMDC2, MAP1S, MAP3K9, MBD2, MDN1, MOB3B, MSH2, MSH6, MT1X, MT2A, NANOG, NANOGP1,
NANOGP8, NEBL, NELL2, NLN, NMRK2, NMU, NODAL, NPM3, OCIAD2, OLFM1, OTX2, PAICS, PAK1, PATJ, PDE4DIP, PDE7A, PGBD5, PHC1, PHLDA1, PIPOX, PLAU, PLPP2, PMAIP1, POLR3E, POLR3G,
POU5F1, POU5F1B, PPL, PPM1B, PPP4R3A, PSAT1, PTBP2, PTPRG, PTPRZ1, RAP1GAP2, RGMA, RGMB, ROR1, RRAS2, SALL2, SALL4, SBK1, SCNN1A, SEMA6A, SEPHS1, SFRP2, SHISA2, SINHCAF, SIX4, SLC7A3,
SLC7A5, SNRPN, SNURF, SORL1, SOX2, SPATA13, SPP1, SPRY4, SRSF10, STC1, SYNCRIP, TENT5B, TERF1, TET1, TFAP2C, THY1, TIMP4, TMEM33, TNFRSF12A, TPD52, TPM1, UNG, USP10, USP44, VSNL1,
XPOT, ZFP42, ZIC2, ZIC3, ZNF532, ZNF551, ZSCAN10

Study: PMC2258184
